Organism: Rattus norvegicus
Source: Rat Genome Database disease ontology annotations
Evidence codes: ISO sequence orthology; ISS sequence or structural similarity

Genes annotated directly (7):
- Snrpb (small nuclear ribonucleoprotein polypeptides B and B1): ISO from ClinVar
- Col11a2 (collagen type XI alpha 2 chain): ISO from ClinVar PMID:10677296
- Polr1a (RNA polymerase I subunit A): ISO from ClinVar PMID:25741868
- Auts2 (activator of transcription and developmental regulator AUTS2): ISO from ClinVar
- Sox9 (SRY-box transcription factor 9): ISO from CTD PMID:19234473
- Ebf3 (EBF transcription factor 3): ISO from ClinVar PMID:25741868
- Dlx6 (distal-less homeobox 6): ISO from OMIA PMID:24699068

Genes annotated directly: ISS from MouseDO (4):
- Acvr2a (activin A receptor type 2A)
- Mapk1 (mitogen activated protein kinase 1)
- Sox11 (SRY-box transcription factor 11)
- Tfrc (transferrin receptor)

Further genes annotated to more specific terms (8):
Tgds Rbm10 Mymk Eif4a3 Mymx Col2a1 Kif15 Kynu

Disease: Weissenbacher-Zweymuller syndrome
An osteochondrodysplasia that results in shortened long bones and distinct facial abnormalities.
Identifier: DOID:4258
Synonyms: cleft palate 1; glossoptosis, micrognathia, and cleft palate; Piere-Robin syndrome; Pierre Robin's Sequence; Pierre Robin malformation; Pierre Robin Sequence
Parent terms: is a syndrome; is a osteochondrodysplasia; is a Jaw Abnormalities
Child terms with annotated genes: Carey-Fineman-Ziter syndrome (2); otospondylomegaepiphyseal dysplasia, autosomal dominant (2); Catel Manzke syndrome (2); TARP syndrome (1); Richieri Costa-Pereira Syndrome (1); Braddock Carey Syndrome (1)
